response to indolebutyric acid
Arabidopsis thaliana, Gene Ontology annotations

Any process that results in a change in state or activity of a cell or an organism (in terms of movement, secretion, enzyme production, gene expression, etc.) as a result of an indolebutyric acid stimulus.

Identifier: GO:0080026
Synonyms: response to IBA stimulus; response to indolebutyric acid stimulus
Parent terms: is a response to auxin; is a response to nitrogen compound; is a response to oxygen-containing compound
Child terms with annotated genes: cellular response to indolebutyric acid stimulus (2)
Aspect: biological process
Evidence codes: IMP mutant phenotype

Genes annotated directly (3):
- IBR1 (indole-3-butyric acid response 1): acts upstream of or within, IMP PMID:18725356
- IBR10 (indole-3-butyric acid response 10): acts upstream of or within, IMP PMID:18725356
- MPK12 (mitogen-activated protein kinase 12): acts upstream of or within, IMP PMID:19000167

Further genes annotated to more specific terms (2):
ABCG37 PEN3
